# Ccnj

Organism: Mus musculus
Source: miEAA, miRTarBase mature

microRNAs (2):
mmu-miR-181a-5p, mmu-miR-26a-5p
